Organism: Homo sapiens
Source: CellMarker 2.0
Tissue: Large intestine
Condition: normal

Marker genes (4):
- ADAMTSL3 (ADAMTS like 3): single-cell sequencing (PMID 29802404)
- ANKRD20A9P (ankyrin repeat domain 20 family member A9, pseudogene): single-cell sequencing (PMID 29802404)
- FRAS1 (Fraser extracellular matrix complex subunit 1): single-cell sequencing (PMID 29802404)
- MFSD11 (major facilitator superfamily domain containing 11): single-cell sequencing (PMID 29802404)

Cell type: Enteroendocrine cell, Large intestine
Cell Ontology: CL:0000164
Papers: Tracing the temporal-spatial transcriptome landscapes of the human fetal digestive tract using single-cell RNA-sequencing. Nature cell biology 2018 (PMID 29802404)
